Organism: Homo sapiens
Source: miEAA, miRBase Seed family mature

microRNAs (1):
hsa-miR-4643

microRNA set: ACACAUG
